Organism: Caenorhabditis elegans
Source: WormEnrichr library Phenotypes WormBase 2018
Set type: genes associated with a phenotype

Genes (136):
- agef-1 (SEC7 domain-containing protein)
- algn-2 (Alpha-1,3/1,6-mannosyltransferase ALG2)
- apc-17 (Anaphase-promoting complex subunit 1)
- apc-2 (Anaphase-promoting complex subunit 2)
- arf-1 (ADP-ribosylation factor 1-like 2)
- arp-11 (Actin-related protein 10)
- atp-3 (Oligomycin sensitivity conferral protein)
- atx-2 (Ataxin-2 homolog;Sm domain-containing protein)
- B0280.17 (K Homology domain-containing protein)
- C36A4.4 (putative UDP-N-acetylglucosamine pyrophosphorylase)
- C47G2.3 (Mitochondrial import inner membrane translocase subunit tim-22)
- C49A9.9 (FHA domain-containing protein)
- cbd-1 (Chitin-binding domain protein cbd-1)
- ccf-1 (CCR4-NOT transcription complex subunit 7)
- cct-2 (T-complex protein 1 subunit beta)
- cct-5 (T-complex protein 1 subunit epsilon)
- cdc-42 (Cell division control protein 42 homolog)
- cgh-1 (ATP-dependent RNA helicase cgh-1)
- cogc-4 (Conserved oligomeric Golgi complex subunit 4)
- ctps-1 (CTP synthase)
- cyk-3 (Ubiquitin carboxyl-terminal hydrolase cyk-3)
- cyp-31A1 (pseudo)
- cyp-31A2 (CYtochrome P450 family)
- cyp-31A5 (CYtochrome P450 family)
- czw-1 (Centromere/kinetochore protein zw10 homolog)
- dad-1 (Dolichyl-diphosphooligosaccharide--protein glycosyltransferase subunit dad-1)
- dgtr-1 (Acyltransferase)
- dhc-3 (Dynein Heavy Chain)
- E02H9.3 (Peptidase M23)
- eef-2 (Elongation factor 2)
- egg-6 (Leucine-rich repeat-containing protein egg-6)
- eif-3.C (Eukaryotic translation initiation factor 3 subunit C)
- eif-3.I (Eukaryotic translation initiation factor 3 subunit I;Serine-threonine kinase receptor-associated protein)
- emb-1 (Anaphase-promoting complex subunit emb-1)
- emb-11
- emb-12
- emb-19
- emb-20
- emb-30 (Abnormal embryogenesis protein 30)
- emb-8 (NADPH--cytochrome P450 reductase)
- emc-2 (ER membrane protein complex subunit 2)
- erfa-1 (Eukaryotic peptide chain release factor subunit 1)
- F38A1.8 (SRP54-type proteins GTP-binding domain-containing protein)
- F45G2.8 (Mitochondrial import inner membrane translocase subunit tim-16)
- F49C12.12 (DUF1648 domain-containing protein;Ribonuclease kappa)
- fars-1 (phenylalanine--tRNA ligase)
- fasn-1 (Fatty acid synthase)
- fdps-1 (Farnesyl pyrophosphate synthase)
- fzy-1 (WD repeat-containing protein fzy-1)
- gcc-2 (GRIP and coiled-coil domain-containing protein 2)
- gfat-1 (glutamine--fructose-6-phosphate transaminase (isomerizing))
- gfat-2 (glutamine--fructose-6-phosphate transaminase (isomerizing))
- ggtb-1 (putative geranylgeranyl transferase type-2 subunit beta)
- gld-2 (Poly(A) RNA polymerase gld-2;polynucleotide adenylyltransferase)
- gna-2 (glucosamine-phosphate N-acetyltransferase)
- hmgr-1 (3-hydroxy-3-methylglutaryl coenzyme A reductase)
- hmgs-1 (Hydroxymethylglutaryl-CoA synthase)
- hsp-4 (Endoplasmic reticulum chaperone BiP homolog;Heat shock 70 kDa protein D)
- ifet-1 (Translational repressor ifet-1)
- ify-1 (Securin-like protein)
- imb-3 (Importin N-terminal domain-containing protein)
- K06B9.2 (pseudo)
- K10D2.5 (uncharacterized protein)
- K10F12.6 (pseudo)
- let-711 (CCR4-NOT transcription complex subunit let-711)
- lin-45 (Raf homolog serine/threonine-protein kinase)
- lpin-1 (LNS2/PITP domain-containing protein)
- mek-2 (Dual specificity mitogen-activated protein kinase kinase mek-2)
- mig-22 (Chondroitin sulfate synthase mig-22)
- npp-20 (Protein SEC13 homolog)
- nud-1 (Nuclear migration protein nudC)
- oops-1 (OOcyte Partner of Spe-11 (oops-1))
- ostb-1 (Dolichyl-diphosphooligosaccharide--protein glycosyltransferase 48 kDa subunit)
- ostd-1 (Dolichyl-diphosphooligosaccharide--protein glycosyltransferase subunit 2)
- pab-1 (Polyadenylate-binding protein)
- pars-1 (proline--tRNA ligase)
- perm-1 (Epimerase domain-containing protein)
- perm-2 (uncharacterized protein)
- perm-3 (ER membrane protein complex subunit 4)
- perm-5 (PERMeable eggshell)
- pgm-3 (Phosphoacetylglucosamine mutase)
- plk-1 (Serine/threonine-protein kinase plk-1)
- pod-1 (Coronin-7)
- pod-2 (acetyl-CoA carboxylase;biotin carboxylase)
- ptc-1 (Protein patched homolog 1;SSD domain-containing protein)
- ptc-2 (pseudo)
- ptr-2 (SSD domain-containing protein)
- puf-11 (PUM-HD domain-containing protein)
- puf-3 (PUM-HD domain-containing protein)
- R186.3 (ADP-ribosylation factor-related protein 1)
- R186.8 (39S ribosomal protein L33, mitochondrial)
- rab-11.1 (Ras-related protein rab-11.1)
- rab-6.1 (Ras-related protein rab-6.1)
- rack-1 (Small ribosomal subunit protein RACK1)
- ribo-1 (Dolichyl-diphosphooligosaccharide--protein glycosyltransferase subunit 1)
- rmd-1 (Regulator of microtubule dynamics protein 1)
- rme-2 (EGF-like domain-containing protein)
- rpl-10a (Large ribosomal subunit protein uL1)
- rpl-30 (Large ribosomal subunit protein eL30)
- rplp-0 (Large ribosomal subunit protein uL10)
- rps-16 (Small ribosomal subunit protein uS9)
- rps-27A (Ubiquitin-like protein 1)
- rsl-24D1 (putative ribosome biogenesis protein RLP24)
- sec-16A.1 (Protein transport protein sec-16A.1)
- sec-24.2 (uncharacterized protein)
- sep-1 (Separin homolog sep-1)
- smgl-1 (Neuroblastoma-amplified sequence)
- snap-1 (Alpha-soluble NSF attachment protein;C2H2-type domain-containing protein)
- snr-1 (Small nuclear ribonucleoprotein Sm D3)
- snr-7 (putative small nuclear ribonucleoprotein G)
- spcs-3 (Signal peptidase complex subunit 3)
- sqt-1 (Cuticle collagen sqt-1)
- sqv-4 (UDP-glucose 6-dehydrogenase)
- stt-3 (Dolichyl-diphosphooligosaccharide--protein glycosyltransferase subunit stt-3)
- swsn-6 (Actin-related protein 4)
- syx-4 (Putative syntaxin-4)
- syx-5 (Putative syntaxin-5)
- T01C3.11 (Spore coat protein;uncharacterized protein)
- tfg-1 (Protein tfg-1)
- trcs-1 (Alpha/beta hydrolase fold-3 domain-containing protein)
- trpp-3 (Trafficking protein particle complex subunit 3 homolog)
- ucr-11 (Cytochrome b-c1 complex subunit 10)
- vha-10 (putative V-type proton ATPase subunit G)
- vha-11 (V-type proton ATPase subunit C)
- vha-12 (V-type proton ATPase subunit B 1)
- vha-14 (V-type proton ATPase subunit D)
- vha-17 (V-type proton ATPase subunit e)
- vha-19 (V-type proton ATPase subunit S1)
- vha-4 (V-type proton ATPase 21 kDa proteolipid subunit c'')
- vps-4 (vesicle-fusing ATPase)
- wee-1.3 (Membrane-associated tyrosine- and threonine-specific cdc2-inhibitory kinase wee-1.3)
- Y51A2A.15 (pseudo)
- Y51A2A.4 (uncharacterized protein)
- Y51H7C.41 (Immediate early response 3-interacting protein 1)
- ykt-6 (synaptobrevin family protein)
- ZK686.3 (putative dolichyl-diphosphooligosaccharide--protein glycosyltransferase subunit 3)

Gene list: embryo osmotic integrity defective early emb WBPhenotype:0000365
